Organism: Homo sapiens
Source: Rat Genome Database disease ontology annotations
Evidence codes: EXP inferred from experiment; IAGP association of genotype and phenotype

Genes annotated directly (1):
- DPM1 (dolichyl-phosphate mannosyltransferase subunit 1, catalytic): EXP from CTD; IAGP from ClinVar; IAGP from OMIM; 5 more

Disease: congenital disorder of glycosylation Ie
A congenital disorder of glycosylation I that is characterized by psychomotor delay, seizures, hypotonia, facial dysmorphism and microcephaly and has material basis in homozygous or compound heterozygous mutation in the DPM1 gene on chromosome 20q13.
Identifier: DOID:0080557
Synonyms: CDG1E; CDG Ie; CDGIe; congenital disorder of glycosylation 1e; congenital disorder of glycosylation type 1E; congenital disorder of glycosylation, type IE
Parent terms: is a congenital disorder of glycosylation type I; is a autosomal recessive disease
